Set: MYOG_myocyte_mm9_2 (part 2 of 3)
Species: Mus musculus (genes given as human orthologs)
Database: Harmonizome dataset ENCODE Transcription Factor Binding Site Profiles
Set type: transcription factor binding site profile
Association: gene-transcription factor binding site profile associations by binding of transcription factor near transcription start site of gene in cell line
Measurement: transcription factor DNA-binding by ChIP-seq

Genes, continued:
GPR27, GPR3, GPR37, GPR37L1, GPR6, GPR68, GPR84, GPR88, GPRC5B, GPT2, GPX4, GPX7, GRAMD1A, GRAMD1B, GRAMD4, GRB14, GRHL1, GRHL2, GRHL3, GRID2IP, GRIK2, GRIK5, GRIN1, GRIN2D, GRIP1,
GRK4, GRK5, GRM6, GRSF1, GRTP1, GSAP, GSC, GSC2, GSDMD, GSE1, GSK3B, GSN, GSPT1, GSS, GSTM1, GSTM5, GSTO1, GSTP1, GSTZ1, GTF2A1, GTF2A2, GTF2B, GTF2H1, GTF2H2, GTF2H3,
GTF2H5, GTF2I, GTF3A, GTF3C3, GTPBP1, GTPBP2, GTPBP6, GUCY2EP, GUF1, GUK1, GUSB, GXYLT1, GYG1, GYPC, GYS1, GZF1, H1-0, H1-4, H1-8, H2AJ, H2AX, H2AZ1, H2BC6, H4C14, H6PD,
HABP4, HACD1, HACD3, HACE1, HAGH, HAPLN4, HAPSTR1, HARBI1, HARS1, HARS2, HAS2, HASPIN, HAUS4, HAUS8, HBP1, HCFC2, HCN1, HCN3, HCN4, HCRT, HDAC11, HDAC2, HDAC3, HDAC5, HDDC2,
HDDC3, HDGF, HDGFL1, HDHD2, HDIP1, HDLBP, HEATR5A, HEATR6, HECTD1, HECTD3, HECTD4, HECW2, HEG1, HELQ, HELZ2, HENMT1, HERC3, HERPUD1, HERPUD2, HES1, HES6, HEXA, HEXB, HEXIM1, HFE,
HGFAC, HGH1, HGSNAT, HHEX, HHIPL1, HIBADH, HIF1A, HILPDA, HINT1, HINT2, HINT3, HIP1R, HIPK2, HIPK3, HIRA, HIVEP1, HIVEP2, HKDC1, HLA-A, HLA-DMA, HLF, HLX, HMBOX1, HMCES, HMG20A,
HMGA1, HMGA2, HMGB1, HMGCR, HMGN1, HMGN2, HMGXB4, HMOX1, HMX3, HNF1B, HNRNPA0, HNRNPA2B1, HNRNPA3, HNRNPAB, HNRNPD, HNRNPDL, HNRNPH1, HNRNPH3, HNRNPK, HNRNPL, HNRNPLL, HNRNPU, HNRNPUL2, HOMER1, HOOK3,
HORMAD1, HOXA1, HOXA11, HOXA11-AS, HOXA13, HOXA3, HOXA7, HOXA9, HOXB2, HOXC10, HOXC12, HOXC13, HOXC9, HOXD1, HP1BP3, HPCA, HPCAL1, HPDL, HPN, HPS3, HPS4, HPS5, HPS6, HRC, HRCT1,
HRH1, HRH3, HRK, HS2ST1, HS3ST3A1, HS3ST3B1, HS6ST1, HSBP1, HSD11B2, HSD17B1, HSD17B12, HSD17B4, HSD17B8, HSDL1, HSF1, HSF2, HSF2BP, HSF4, HSF5, HSP90AA1, HSP90AB1, HSPA13, HSPA14, HSPA4, HSPA4L,
HSPA5, HSPA9, HSPB2, HSPB3, HSPB9, HSPBAP1, HSPD1, HSPE1, HSPG2, HTR1B, HTR2B, HTR6, HTR7, HTRA1, HTRA2, HTRA3, HTRA4, HTT, HUNK, HUS1, HYCC1, HYLS1, HYOU1, HYPK, IBA57,
IBTK, ICAM4, ICAM5, ID1, IDH2, IDH3A, IDI1, IDNK, IDO1, IER2, IER5L, IFNAR1, IFNAR2, IFNGR1, IFRD1, IFRD2, IFT140, IFT172, IFT20, IFT22, IFT38, IFT46, IFT52, IFT54, IFT80,
IFT88, IGDCC4, IGF1R, IGF2BP2, IGF2BP3, IGF2R, IGFALS, IGFBP1, IGFBP2, IGFBP3, IGFBP5, IGFBP6, IGFBP7, IGFBPL1, IGHMBP2, IGSF11, IGSF23, IHH, IKZF1, IKZF5, IL10RB, IL17C, IL17D, IL17RA, IL17RC,
IL17RD, IL21R, IL27RA, IL3RA, IL4I1, IL4R, IL6, IL6R, IL6ST, ILF3, ILK, ILKAP, IMMT, IMP3, IMPA2, IMPACT, IMPDH1, INA, INAFM1, INF2, ING1, ING2, ING3, ING5, INHA,
INHBB, INIP, INKA2, INO80, INO80D, INPP4A, INPP5E, INPP5F, INPPL1, INSIG1, INSL3, INSL6, INSM2, INSR, INTS1, INTS10, INTS14, INTS6, INTS8, INTS9, INVS, IPMK, IPO11, IPO4, IPO9,
IPPK, IQCB1, IQCE, IQCH, IQGAP1, IQSEC1, IRAK1, IRAK1BP1, IRAK2, IRAK3, IRF2, IRF2BP1, IRF2BP2, IRF2BPL, IRF3, IRS1, IRS2, IRX2, IRX3, IRX5, ISCA1, ISCA2, ISCU, ISG20, ISG20L2,
ISL1, ISLR, ISLR2, ISM1, IST1, ISY1, ISYNA1, ITFG1, ITFG2, ITGA11, ITGA4, ITGA6, ITGB1, ITGB3, ITGB5, ITGB8, ITM2B, ITPKC, ITPR3, ITPRID2, ITPRIP, ITPRIPL2, ITSN1, ITSN2, IVNS1ABP,
IZUMO4, JAG1, JAG2, JAK1, JAK2, JAM2, JAZF1, JCAD, JDP2, JKAMP, JMJD1C, JMJD4, JMJD8, JMY, JOSD1, JOSD2, JPH1, JPH2, JPX, JRK, JSRP1, JTB, JUN, JUNB, JUND,
JUP, KANK2, KANK4, KANSL2, KANSL3, KARS1, KAT14, KAT2A, KAT2B, KAT6A, KAT7, KAT8, KAZALD1, KBTBD11, KBTBD12, KBTBD13, KBTBD2, KBTBD4, KBTBD6, KBTBD7, KCMF1, KCNA3, KCNA7, KCNAB2, KCNB1,
KCNC1, KCNC2, KCNC3, KCNC4, KCND3, KCNF1, KCNG2, KCNG3, KCNH1, KCNH2, KCNIP2, KCNJ12, KCNJ4, KCNK12, KCNK13, KCNK2, KCNK4, KCNK5, KCNK6, KCNK9, KCNMA1, KCNMB4, KCNN1, KCNN2, KCNN3,
KCNN4, KCNQ1OT1, KCNQ4, KCP, KCTD10, KCTD16, KCTD17, KCTD18, KCTD20, KCTD3, KCTD5, KCTD6, KCTD7, KCTD8, KCTD9, KDELR2, KDELR3, KDM1A, KDM1B, KDM2A, KDM3A, KDM3B, KDM4B, KDM4D, KDM7A,
KDSR, KEAP1, KHDC4, KHDRBS1, KHDRBS3, KHK, KIAA0232, KIAA0319, KIAA0319L, KIAA0513, KIAA0930, KIAA1143, KIAA1328, KIAA1549, KIAA2013, KICS2, KIDINS220, KIF13A, KIF13B, KIF15, KIF16B, KIF17, KIF1A, KIF21A, KIF21B,
KIF26B, KIF3A, KIF3C, KIF5B, KIF5C, KIF9, KIFBP, KIFC1, KIFC3, KITLG, KIZ, KL, KLC1, KLC2, KLC3, KLF1, KLF10, KLF11, KLF13, KLF14, KLF16, KLF2, KLF3, KLF4, KLF6,
KLF7, KLF9, KLHDC1, KLHDC2, KLHDC4, KLHDC8A, KLHDC8B, KLHDC9, KLHL10, KLHL11, KLHL14, KLHL15, KLHL17, KLHL18, KLHL2, KLHL21, KLHL22, KLHL23, KLHL24, KLHL27, KLHL29, KLHL30, KLHL31, KLHL36, KLHL40,
KLHL42, KLHL7, KLHL8, KLHL9, KLK11, KLRG2, KMT2A, KMT2B, KMT2C, KMT2E, KMT5B, KPNA1, KPNA3, KPNA7, KPNB1, KRAS, KREMEN1, KREMEN2, KRIT1, KRT31, KRT72, KRT78, KRT8, KRT80, KRTAP1-3,
KRTAP1-4, KRTAP1-5, KRTAP10-7, KRTAP16-1, KRTAP2-4, KRTAP4-1, KRTAP4-2, KRTAP4-3, KRTAP4-6, KRTAP4-7, KRTAP4-8, KRTAP4-9, KRTAP9-3, KRTAP9-9, KRTCAP2, KSR1, KSR2, KXD1, L2HGDH, L3HYPDH, L3MBTL1, L3MBTL3, L3MBTL4, LACC1, LACTB,
LACTB2, LAD1, LAG3, LAMA1, LAMA2, LAMB1, LAMC1, LAMC2, LAMC3, LAMP1, LAMTOR1, LAMTOR2, LANCL3, LAP3, LAPTM4B, LARGE1, LARP1, LARP1B, LARP4B, LARP6, LARS2, LAS1L, LASP1, LATS1, LATS2,
LAYN, LBH, LBR, LBX1, LCA5L, LCMT2, LCORL, LDAF1, LDAH, LDB1, LDB3, LDHA, LDLRAD3, LDLRAD4, LEF1, LEFTY1, LEFTY2, LEMD1, LEMD2, LEMD3, LENG8, LENG9, LEPR, LEPROTL1, LETM1,
LETM2, LETMD1, LFNG, LGALS1, LGALS12, LGALS4, LGALS8, LGALSL, LGI2, LGR4, LGR5, LGR6, LHCGR, LHFPL3, LHFPL6, LIAS, LIG4, LIMA1, LIMD1, LIMD2, LIMK1, LIMK2, LIMS1, LIN7A, LIN7C,
LINGO2, LINS1, LIPT2, LIX1L, LLPH, LMBR1, LMBR1L, LMBRD1, LMBRD2, LMCD1, LMLN, LMNB1, LMNB2, LMO4, LMOD1, LMOD2, LNPEP, LNPK, LNX2, LOC100129361, LOC100505767, LOC100652824, LOC646862, LONP1, LONP2,
LONRF1, LOX, LOXL3, LPAR1, LPAR2, LPCAT1, LPCAT4, LPIN1, LRATD1, LRATD2, LRBA, LRCH1, LRFN1, LRFN4, LRIG1, LRIG2, LRIG3, LRP10, LRP11, LRP12, LRP2, LRP5, LRP6, LRPPRC, LRR1,
LRRC1, LRRC10B, LRRC14, LRRC17, LRRC20, LRRC24, LRRC26, LRRC27, LRRC3C, LRRC47, LRRC4C, LRRC58, LRRC59, LRRC73, LRRC75B, LRRC8A, LRRC8B, LRRC8C, LRRC8D, LRRCC1, LRRFIP1, LRRFIP2, LRRK1, LRRK2, LRRN1,
LRRN4, LRRTM1, LRSAM1, LRTM2, LRTOMT, LRWD1, LSM1, LSM11, LSM14A, LSM14B, LSM2, LSM3, LSM4, LSM7, LSP1, LSR, LSS, LTA4H, LTB, LTB4R2, LTBP1, LTBP2, LTBP3, LTBR, LTO1,
LTV1, LURAP1L, LYN, LYNX1, LYPD6, LYPLA1, LYPLAL1, LYRM2, LYRM4, LYRM9, LYSMD2, LYSMD3, LYSMD4, LYST, LYZL4, LZIC, LZTR1, LZTS2, LZTS3, MAB21L2, MACF1, MACIR, MACO1, MACROD1, MACROH2A1,
MADD, MAEA, MAF, MAF1, MAFA, MAFB, MAFF, MAFK, MAGED1, MAGI1, MAGI3, MAIP1, MAL2, MALAT1, MALT1, MAML1, MAML3, MAMSTR, MAN1A1, MAN1A2, MAN1C1, MAN2A1, MAN2A2, MAN2B2, MAN2C1,
MANBA, MANEA, MANEAL, MANF, MAP1B, MAP1LC3A, MAP1LC3B, MAP1S, MAP2K3, MAP2K4, MAP2K5, MAP3K1, MAP3K10, MAP3K11, MAP3K12, MAP3K2, MAP3K20, MAP3K21, MAP3K4, MAP3K5, MAP3K6, MAP3K8, MAP3K9, MAP4, MAP4K5,
MAP6, MAP6D1, MAP7D1, MAPDA, MAPK1, MAPK12, MAPK14, MAPK3, MAPK4, MAPK6, MAPK7, MAPK8, MAPK8IP3, MAPK9, MAPKAPK5, MAPKBP1, MAPRE1, MAPRE2, MAPRE3, MAPT, MARCHF11, MARCHF2, MARCHF3, MARCHF4, MARCHF5,
MARCHF6, MARCHF8, MARCHF9, MARCKS, MARCKSL1, MARK1, MARK2, MARK3, MARS1, MARS2, MAST3, MAST4, MASTL, MAT2A, MATK, MATN2, MAX, MAZ, MBD1, MBD2, MBD3, MBD5, MBLAC2, MBOAT2, MBP,
MBTD1, MBTPS1, MCAT, MCC, MCCC1, MCCC2, MCEE, MCM2, MCM3AP, MCM4, MCMBP, MCOLN1, MCPH1, MCRIP2, MCRS1, MCTP1, MCTS2, MCU, MCUB, MCUR1, MDFIC, MDM2, ME2, MEAF6, MECP2,
MECR, MED15, MED17, MED20, MED23, MED27, MED28, MED30, MED9, MEDAG, MEF2A, MEF2B, MEF2C, MEF2D, MEGF10, MEGF8, MEGF9, MEIG1, MEIS2, MELTF, MEMO1, MEOX1, MERTK, MESP1, MESP2,
MEST, MET, METAP1, METTL14, METTL16, METTL18, METTL21A, METTL22, METTL24, METTL25, METTL25B, METTL26, METTL5, METTL6, METTL9, MEX3B, MEX3C, MEX3D, MFAP1, MFAP2, MFAP3, MFGE8, MFNG, MFSD1, MFSD12,
MFSD2A, MFSD6L, MGA, MGAT1, MGAT2, MGLL, MGME1, MIA2, MIB1, MIB2, MICAL1, MICAL2, MICALL1, MICALL2, MICOS10, MICU2, MICU3, MID1IP1, MIDEAS, MIDN, MIEF1, MIEF2, MIGA2, MINDY1, MINDY2,
MINK1, MIPOL1, MIR1199, MIR1224, MIR132, MIR135B, MIR148A, MIR17, MIR17HG, MIR183, MIR18A, MIR190A, MIR191, MIR19A, MIR20A, MIR210, MIR212, MIR219A1, MIR22, MIR22HG, MIR24-2, MIR26B, MIR27A, MIR2861, MIR339,
MIR33A, MIR34A, MIR3960, MIR425, MIR486-1, MIR491, MIR5100, MIR574, MIR671, MIR675, MIR7-2, MIR718, MIR760, MIR762, MIR92A1, MIR96, MIRLET7B, MIRLET7I, MISP, MITD1, MIX23, MIXL1, MKNK2, MKRN1, MKRN3,
MKS1, MLEC, MLH1, MLLT1, MLLT11, MLLT3, MLST8, MLXIP, MLYCD, MMAA, MMAB, MMADHC, MMD, MMP11, MMP14, MMP15, MMP23B, MMP28, MMS19, MND1, MNT, MOB1A, MOB1B, MOB2, MOB3A,
MOB3B, MOB3C, MOB4, MOCS3, MOGS, MON2, MORC2, MORC3, MORC4, MORF4L1, MORF4L2, MORN1, MORN2, MORN5, MOV10L1, MPC2, MPDZ, MPG, MPHOSPH10, MPHOSPH8, MPI, MPND, MPP3, MPP4, MPPED2,
MPRIP, MPV17L, MPZL1, MRC2, MRE11, MRFAP1, MRGPRE, MRGPRF, MRI1, MRM1, MRM3, MRNIP, MRPL14, MRPL15, MRPL17, MRPL18, MRPL21, MRPL28, MRPL30, MRPL34, MRPL39, MRPL4, MRPL40, MRPL41, MRPL44,
MRPL45, MRPL47, MRPL48, MRPL49, MRPL52, MRPL53, MRPL54, MRPL57, MRPL9, MRPS14, MRPS15, MRPS16, MRPS17, MRPS18A, MRPS18C, MRPS2, MRPS24, MRPS26, MRPS28, MRPS30, MRPS34, MRPS35, MRPS5, MRPS6, MRRF,
MRS2, MRTFA, MRTFB, MRTO4, MS4A10, MSANTD2, MSANTD3, MSC, MSH4, MSH6, MSI2, MSL2, MSL3, MSLN, MSMO1, MSRB3, MST1, MST1R, MT3, MTA2, MTARC2, MTCH1, MTCH2, MTCL1, MTCL2,
MTDH, MTERF3, MTERF4, MTF1, MTF2, MTFR1L, MTG1, MTHFD1L, MTHFD2, MTHFD2L, MTHFR, MTHFSD, MTIF3, MTMR1, MTMR10, MTMR2, MTMR4, MTMR6, MTMR9, MTNR1A, MTRES1, MTSS1, MTSS2, MTTP, MTUS1,
MTX2, MTX3, MUL1, MUM1, MUS81, MUSTN1, MVB12B, MVK, MXD1, MXD4, MXI1, MXRA8, MYADM, MYB, MYBL2, MYBPC2, MYBPH, MYC, MYCBP, MYCBP2, MYCL, MYDGF, MYEF2, MYF5, MYH10,
MYH3, MYH7, MYH9, MYL11, MYL12A, MYL12B, MYL6B, MYLIP, MYLK2, MYMK, MYO10, MYO19, MYO1B, MYO1D, MYO1E, MYO5A, MYO5C, MYO6, MYO9A, MYO9B, MYOD1, MYOF, MYOG, MYOM2, MYOM3,
MYPOP, MYRF, MYSM1, MZT1, N4BP2, N4BP3, NAA15, NAA16, NAA20, NAA25, NAA30, NAA38, NAA40, NAA50, NAA60, NAAA, NAB1, NAB2, NABP1, NACA, NACC1, NACC2, NADK, NAE1, NAGLU,
NAGPA, NAGS, NAIF1, NAMPT, NANOG, NANOS1, NAP1L3, NAP1L4, NAPA, NAPB, NAPEPLD, NAPRT, NARS1, NARS2, NAT14, NATD1, NAV1, NAXE, NBAS, NBEA, NBEAL2, NBL1, NBN, NCALD, NCAM1,
NCAPD3, NCAPG2, NCBP1, NCBP2, NCBP3, NCDN, NCEH1, NCK1, NCK2, NCKAP1, NCKAP5L, NCKIPSD, NCLN, NCOA1, NCOA2, NCOA3, NCOA5, NCOA7, NCS1, NDE1, NDEL1, NDFIP1, NDRG1, NDRG3, NDST1,
NDST2, NDUFA10, NDUFA11, NDUFA13, NDUFA8, NDUFAB1, NDUFAF3, NDUFAF6, NDUFB10, NDUFB5, NDUFB7, NDUFC1, NDUFC2, NDUFS3, NDUFS5, NDUFS6, NDUFV2, NEAT1, NECAB1, NECAB3, NECAP1, NECTIN1, NECTIN2, NEDD1, NEDD4L,
NEFH, NEFL, NEFM, NEGR1, NEIL1, NEK2, NEK3, NEK6, NEK8, NEK9, NELFA, NEMP1, NEMP2, NES, NETO1, NEU1, NEURL1, NEURL2, NEURL4, NEUROG1, NEXN, NFAM1, NFAT5, NFE2L1, NFE2L2,
NFIB, NFIL3, NFIX, NFKB1, NFKBIA, NFKBIB, NFKBIL1, NFS1, NFX1, NFXL1, NFYB, NGFR, NGLY1, NHERF2, NHLRC1, NHLRC2, NHLRC3, NHLRC4, NHP2, NIBAN1, NIBAN2, NIBAN3, NID2, NIN, NINJ1,
NIP7, NIPA2, NIPAL2, NIPAL4, NIPBL, NIPSNAP2, NISCH, NIT1, NIT2, NKAIN1, NKAIN2, NKAIN3, NKAIN4, NKAPD1, NKPD1, NKTR, NKX2-2-AS1, NKX2-4, NKX2-8, NKX3-1, NLE1, NLGN1, NLGN2, NLK, NLN,
NLRC3, NME1, NME3, NME4, NMNAT1, NMNAT2, NMNAT3, NMRAL1, NMRK2, NMT2, NNT, NOA1, NOB1, NOC4L, NOCT, NOD1, NOD2, NOG, NOL3, NOL4, NOL4L, NOL8, NOL9, NOLC1, NOP14,
NOP2, NOP56, NOS1AP, NOTCH1, NOTCH2, NOVA1, NOXO1, NPAS4, NPAT, NPBWR1, NPC2, NPDC1, NPEPL1, NPEPPS, NPHP3, NPHP4, NPNT, NPPC, NPR1, NPR2, NPR3, NPTX2, NPTXR, NR1D1, NR1D2,
NR2C1, NR2C2, NR2F1, NR2F6, NR3C2, NR4A2, NR6A1, NRARP, NRBF2, NRBP1, NRBP2, NRCAM, NRDC, NREP, NRF1, NRG3, NRIP1, NRM, NRN1L, NRON, NRP1, NRP2, NRTN, NRXN1, NSFL1C,
NSG1, NSG2, NSL1, NSMAF, NSMCE3, NSMCE4A, NSMF, NSUN2, NSUN5, NSUN6, NT5C2, NT5C3A, NT5C3B, NT5DC1, NT5DC3, NT5E, NTAN1, NTAQ1, NTHL1, NTN1, NTN3, NTN4, NTN5, NTRK2, NTSR2,
NUAK1, NUB1, NUCLEOLIN, NUDC, NUDCD1, NUDCD3, NUDT16L1, NUDT17, NUDT18, NUDT19, NUDT22, NUDT3, NUDT4, NUDT6, NUDT8, NUDT9, NUFIP2, NUMA1, NUMB, NUMBL, NUP107, NUP153, NUP188, NUP205, NUP210,
NUP214, NUP42, NUP54, NUP58, NUP62, NUPR1, NUPR2, NUS1, NUSAP1, NUTF2, NWD1, NXN, NXPE3, NYAP1, OAF, OBSCN, OBSL1, OCEL1, OCIAD1, OCLN, ODAD4, ODC1, ODF2, ODR4, OGA,
OGDHL, OGFOD2, OGFR, OGG1, OIP5, OLA1, OLFM2, OLFML2B, OLIG3, ONECUT3, OPA1, OPA3, OPLAH, OPRD1, OPTN, ORAI1, ORC3, ORC4, ORC5, ORMDL1, OSBPL11, OSBPL2, OSBPL3, OSBPL5, OSBPL6,
OSBPL8, OSER1, OSGIN2, OSMR, OST4, OSTM1, OTOP1, OTUD1, OTUD3, OTUD5, OTUD6B, OTUD7A, OTULIN, OTULINL, OXCT1, OXR1, OXSM, OXSR1, OXTR, P2RX1, P2RX4, P2RX5, P2RX6, P2RY1, P2RY2,
P3H2, P3H4, P4HA1, PA2G4, PABIR1, PABPC1, PACC1, PACRG, PACS1, PACS2, PACSIN1, PADI2, PADI3, PADI4, PADI6, PAFAH1B1, PAFAH1B2, PAFAH1B3, PAG1, PAICS, PAIP1, PAIP2, PAIP2B, PAK1IP1, PAK2,
PAK3, PAK6, PALB2, PALD1, PALM, PALM2AKAP2, PALM3, PALS1, PAM16, PANK2, PANK4, PANX1, PANX2, PAPLN, PAPOLA, PAQR4, PAQR7, PAQR9, PARD3, PARD3B, PARD6A, PARD6B, PARK7, PARM1, PARP1,
PARP10, PARP12, PARP16, PARP4, PARVA, PASK, PATJ, PATL1, PATZ1, PAX2, PAXBP1, PAXIP1, PAXX, PBRM1, PBX2, PBX3, PBX4, PBXIP1, PC, PCARE, PCBD1, PCBD2, PCBP1, PCBP2, PCCA,
PCCB, PCDH1, PCDH19, PCDH7, PCDH8, PCDHA3, PCDHB13, PCDHGA12, PCDHGB6, PCDHGC3, PCDHGC4, PCED1A, PCED1B, PCF11, PCGF2, PCGF6, PCID2, PCIF1, PCK2, PCLO, PCMT1, PCMTD1, PCNP, PCNT, PCNX1,
PCNX2, PCNX3, PCNX4, PCOLCE, PCSK7, PCSK9, PCYOX1, PCYOX1L, PDCD2L, PDCD5, PDCD6IP, PDCD7, PDE10A, PDE1B, PDE1C, PDE3B, PDE4A, PDE4DIP, PDE5A, PDE7A, PDE8A, PDE8B, PDF, PDGFA, PDGFB,
PDGFC, PDIA3, PDIA4, PDIA5, PDIA6, PDIK1L, PDK1, PDK3, PDK4, PDLIM1, PDLIM2, PDLIM3, PDLIM4, PDLIM5, PDLIM7, PDP1, PDPK1, PDRG1, PDS5B, PDSS1, PDSS2, PDXP, PDZD8, PDZRN3, PDZRN4,
PEAK1, PEDS1, PEG10, PEG3, PELI2, PELO, PELP1, PENK, PEPD, PER1, PER2, PET117, PEX10, PEX13, PEX14, PEX2, PEX3, PEX5, PEX7, PFDN2, PFDN4, PFDN5, PFKL, PFN1, PFN2,
PFN3, PGAM1, PGAM2, PGAM5, PGAP4, PGD, PGLS, PGM1, PGM2, PGM2L1, PGM5, PGP, PGPEP1, PGPEP1L, PGRMC2, PHACTR4, PHC1, PHC2, PHC3, PHF1, PHF10, PHF12, PHF13, PHF19, PHF20,
PHF20L1, PHF21A, PHF21B, PHF23, PHF5A, PHF7, PHGDH, PHIP, PHKA1, PHKB, PHLDA3, PHLDB2, PHLDB3, PHLPP1, PHLPP2, PHOSPHO1, PHTF1, PHTF2, PHYHD1, PHYHIPL, PI4K2B, PI4KA, PI4KB, PIAS1, PIAS2,
PIAS3, PICALM, PICK1, PIERCE1, PIERCE2, PIEZO1, PIEZO2, PIF1, PIGC, PIGK, PIGL, PIGM, PIGP, PIGQ, PIGV, PIGW, PIGZ, PIH1D2, PIK3AP1, PIK3C2A, PIK3C2B, PIK3CB, PIK3R1, PIK3R2, PIM1,
PIM3, PINK1, PINLYP, PINX1, PIP4K2A, PIP4K2B, PIP4K2C, PIP4P1, PIP4P2, PITHD1, PITPNA, PITPNM1, PITRM1, PITX2, PITX3, PKD1, PKD2, PKD2L2, PKDCC, PKDREJ, PKHD1, PKIA, PKIB, PKM, PKN2,
PKN3, PKNOX1, PKNOX2, PKP1, PKP2, PKP4, PLA2G15, PLA2G6, PLA2R1, PLAA, PLAAT1, PLAAT3, PLAAT5, PLAGL1, PLAGL2, PLBD2, PLCB3, PLCD1, PLCD3, PLCG1, PLCL1, PLCL2, PLCXD1, PLCXD2, PLCXD3,
PLD1, PLD2, PLD3, PLD6, PLEC, PLEK2, PLEKHA1, PLEKHA7, PLEKHA8, PLEKHB1, PLEKHD1, PLEKHF2, PLEKHG3, PLEKHG5, PLEKHH1, PLEKHH2, PLEKHH3, PLEKHJ1, PLEKHM1, PLEKHM3, PLEKHO1, PLIN2, PLIN3, PLIN4, PLIN5,
PLK2, PLK3, PLK4, PLK5, PLPBP, PLPP1, PLPP2, PLPP3, PLPP6, PLPP7, PLS3, PLSCR3, PLSCR4, PLXDC1, PLXNA1, PLXNA2, PLXNA3, PLXNA4, PLXNB1, PLXNB2, PLXND1, PMEL, PMEPA1, PMF1, PMP22,
PMPCA, PMS1, PMS2, PNCK, PNMA1, PNMA8B, PNN, PNPLA2, PNPLA7, PNPLA8, PNPO, PNRC1, PNRC2, PODXL, PODXL2, POFUT1, POFUT2, POFUT4, POGLUT3, POGZ, POLD2, POLD3, POLD4, POLE, POLG,
POLI, POLK, POLL, POLM, POLR1B, POLR1D, POLR1F, POLR1G, POLR1H, POLR1HASP, POLR2B, POLR2C, POLR2E, POLR2H, POLR2I, POLR2L, POLR2M, POLR3C, POLR3D, POLR3E, POLR3G, POLR3H, POLR3K, POM121L2, POMGNT2,
POMP, POMT1, POMT2, PON2, POP4, POP7, POPDC1, POPDC2, POPDC3, POR, POU2F1, POU2F2, POU3F1, POU3F2, POU4F1, POU4F3, POU6F1, PPA1, PPA2, PPAN, PPARA, PPARD, PPARGC1B, PPAT, PPFIA1,
PPFIA3, PPFIA4, PPFIBP1, PPIB, PPIC, PPIF, PPIG, PPIL3, PPIL4, PPIL6, PPL, PPM1B, PPM1D, PPM1E, PPM1F, PPM1L, PPM1N, PPP1CB, PPP1CC, PPP1R12A, PPP1R12B, PPP1R12C, PPP1R13B, PPP1R13L, PPP1R14B,
PPP1R14C, PPP1R15B, PPP1R16A, PPP1R18, PPP1R1B, PPP1R26, PPP1R37, PPP1R3C, PPP1R7, PPP1R9B, PPP2CA, PPP2R2A, PPP2R3A, PPP2R3C, PPP2R5A, PPP2R5B, PPP2R5C, PPP3CA, PPP3CB, PPP3CC, PPP3R1, PPP3R2, PPP4R2, PPP4R3A, PPP4R4,
PPP5C, PPP6R1, PPP6R2, PPT1, PPTC7, PRADC1, PRAG1, PRC1, PRDM1, PRDM15, PRDM2, PRDM6, PRDX2, PRDX3, PRDX5, PRDX6, PRELID2, PRELID3A, PRELID3B, PREP, PREPL, PREX1, PREX2, PRICKLE1, PRKAA1,
PRKAA2, PRKAB2, PRKACA, PRKACB, PRKAG2, PRKAG3, PRKAR2B, PRKCB, PRKCD, PRKD1, PRKDC, PRKN, PRLHR, PRMT1, PRMT3, PRMT6, PRMT9, PROB1, PRODH, PRORP, PROSER1, PROSER2, PRP4K, PRPF19, PRPF3,
PRPF38B, PRPF40A, PRPF40B, PRPF8, PRPH2, PRR16, PRR18, PRR22, PRR23A, PRR5, PRRC1, PRRT4, PRRX1, PRRX2, PRSS23, PRSS33, PRSS36, PRSS56, PRTG, PRUNE1, PRUNE2, PRX, PRXL2A, PRXL2C, PSAP,
PSAT1, PSD, PSEN2, PSIP1, PSKH1, PSMA1, PSMA3, PSMA7, PSMB1, PSMB10, PSMB2, PSMB9, PSMC2, PSMD2, PSMD3, PSMD4, PSMD5, PSMD6, PSME3, PSME4, PSMG1, PSMG2, PSMG4, PSPN, PSTK,
PSTPIP1, PSTPIP2, PTAR1, PTBP1, PTBP3, PTCH1, PTCHD1, PTDSS1, PTEN, PTGDR2, PTGDS, PTGER1, PTGER3, PTGES3L, PTGFRN, PTGIR, PTGIS, PTGR2, PTHLH, PTK2, PTK7, PTMA, PTMS, PTN, PTOV1,
PTP4A1, PTP4A2, PTP4A3, PTPA, PTPN11, PTPN13, PTPN14, PTPN2, PTPN21, PTPN23, PTPN3, PTPN4, PTPN5, PTPN7, PTPN9, PTPRA, PTPRB, PTPRCAP, PTPRG, PTPRJ, PTPRK, PTPRM, PTPRN2, PTPRS, PTPRU,
PTPRVP, PTRH1, PTS, PTTG1IP, PTX3, PUF60, PUM1, PURA, PURB, PURG, PUS10, PUS7, PUSL1, PVALB, PVT1, PXDC1, PXDN, PXK, PXMP2, PXN, PXYLP1, PYCARD, PYCR2, PYGM, PYGO2
